Phenotype: polyhydramnios
Species: Mus musculus
Database: Mouse Genome Informatics, Mammalian Phenotype annotations of single-gene genotypes
Description: abnormally high amniotic fluid volume; may result from maternal diabetes, chromosomal abnormalities or other congenital abnormalities
Identifier: MP:0004020
Synonyms: hydramnios; polyamnios; polyhydramnion
Parent terms: is a abnormal fluid regulation

Genes whose perturbation gives this phenotype (3):
- Pkd1 (polycystin 1, transient receptor potential channel interacting): Pkd1<tm1Jzh>/Pkd1<tm1Jzh> PMID:11689485; Pkd1<tm1Ggg>/Pkd1<tm2.1Ggg> PMID:15579506; Pkd1<tm1Ggg>/Pkd1<tm1Ggg> PMID:15579506; 5 more
- Acan (aggrecan): Acan<cmd>/Acan<cmd> PMID:2682579
- Pkd2 (polycystin 2, transient receptor potential cation channel): Pkd2<tm2Som>/Pkd2<tm2Som> PMID:16301212
